Organism: Homo sapiens
Source: Gene Ontology annotations
Aspect: biological process
Evidence codes: IDA direct assay; IEA electronic annotation; ISS sequence or structural similarity; NAS non-traceable author statement

Genes annotated directly (6):
- NLRP3 (NLR family pyrin domain containing 3): involved in, ISS
- PRKCZ (protein kinase C zeta): involved in, ISS; IEA
- IL18 (interleukin 18): involved in, ISS; IEA
- TNFSF4 (TNF superfamily member 4): involved in, ISS
- CD86 (CD86 molecule): involved in, NAS PMID:9915850
- RARA (retinoic acid receptor alpha): involved in, IDA PMID:18416830

GO term: positive regulation of T-helper 2 cell differentiation
Any process that activates or increases the frequency, rate or extent of T-helper 2 cell differentiation.
Identifier: GO:0045630
Synonyms: up regulation of T-helper 2 cell differentiation; up-regulation of T-helper 2 cell differentiation; upregulation of T-helper 2 cell differentiation
Parent terms: is a positive regulation of immune effector process; is a positive regulation of type 2 immune response; is a positive regulation of T-helper cell differentiation; is a regulation of T-helper 2 cell differentiation
Regulates: positively regulates T-helper 2 cell differentiation
